Transcription factor: mamo (maternal gene required for meiosis)
Species: Drosophila melanogaster
Database: TFLink, small- and large-scale evidence

Targets (1):
vas
